PMC7961017-41467 2021 21928 MOESM4 ESM.xlsx-MAIT CLUSTERS FIGURE 3-NOT ACTIVATED MAIT NR4A2
Homo sapiens, Enrichr library Rummagene transcription factors

Study: PMC7961017
Set type: gene sets mined from supplementary tables of open-access papers
Resource: https://rummagene.com/

Genes (272):
ACTG1, ADAR, AFTPH, AKAP9, AKNA, ANKRD13D, AP3M1, APOBEC3B, APOBEC3D, APOBEC3F, APOBEC3G, APOBEC3H, ARL4C, ARPC1B, ATM, BHLHE40, BICDL1, BIRC6, BLTP1, BTG1, BUB3, BZW1, CCL5, CCND3, CCNL1,
CD2BP2, CD3D, CD69, CD8B, CD8B2, CDC42EP3, CDK2AP2, CDKN1A, CEBPB, CLDND1, CLTA, CMC1, CNOT6L, COPS5, COTL1, CREB1, CREB3L2, CREBZF, CREM, CSNK1A1, CXCR4, CYCS, DCAF7, DCTN2, DDX21,
DDX3X, DEF6, DENND2D, DIP2A, DOCK11, DPM1, DUSP1, DUSP2, DUSP5, EEA1, EIF1, EIF3G, ELAVL1, ELK4, ERAP1, EVI2B, EZR, FAM168B, FCRL6, FERMT3, FKBP5, FOS, FOSB, FOXN2, FOXO1,
FTH1, FURIN, FYN, GABARAPL1, GABARAPL3, GADD45B, GBP1, GBP2, GBP3, GIMAP4, GIMAP7, GNA13, GPR171, GPR183, GPS2, GSPT1, GSR, GTF3C1, GZMA, GZMB, GZMH, HCLS1, HDAC2, HERPUD1, HMOX2,
HNRNPC, HNRNPCL1, HNRNPCL2, HNRNPCL4, HNRNPF, HNRNPLL, ICAM2, ID2, IER2, IER5, IKZF2, IL12RB1, IRF1, IRS2, ITGB2, ITPA, JMJD6, JUN, JUND, KCNA3, KHDC4, KLF2, KLRD1, LBH, LDHA,
LMNA, LPAR6, LRPPRC, LSM14A, LTK, LY9, LYSMD2, MAEA, MAF, MAFF, MAP3K8, MARCHF5, MCL1, MCUB, METRNL, MNDA, MPHOSPH8, MRPL52, MRPS21, MYADM, MZT2A, MZT2B, N4BP2L2, NCOR1, NDUFB10,
NDUFC1, NELL2, NFKBIA, NFKBIZ, NKTR, NR4A2, NR4A3, NUBP2, ORMDL3, PARP1, PCBP1, PCED1B, PCF11, PDE4B, PDE4D, PER1, PFKFB3, PHACTR2, PIK3R1, PIM3, PLGRKT, PLK3, PNPLA2, POLR1H, PPP1R15A,
PPP1R18, PRF1, PRKACB, PRRC2C, PSMB10, PSMB8, PTGDR, PTGER4, PTPN12, PTPN6, PTPRCAP, PXN, PYCR2, PYHIN1, RAC1, RAPGEF1, RBBP4, RBM38, RBMX2, RCSD1, REL, RGCC, RGS2, RNASET2, RNF125,
RPA2, RPL6, RPL7, RPS26, RPS26P11, RRP36, SAT1, SEC62, SELPLG, SEPTIN7, SF1, SF3B2, SIK1, SLAMF6, SLC2A14, SLC2A3, SMAD7, SMC3, SNX1, SOS2, SPACDR, SPOP, SRGN, SRPRA, SRSF1,
SRSF3, SRSF7, SSBP4, STAT3, STAT5B, STK25, SUN2, SYNCRIP, TAP1, TAX1BP1, TBC1D10C, TBPL1, TENT5C, TGFBR3, THYN1, TIGIT, TIPARP, TMEM219, TMF1, TMPO, TNFAIP3, TPM4, TPST2, TRAPPC13, TSC22D3,
TSPYL1, TSPYL2, TSPYL6, TXNIP, UBASH3A, UBE2L3, UBE2L5, UBL5, USP1, VASP, VMA21, WAC, WDFY1, WIPF1, XPO1, YPEL5, ZC3H15, ZEB2, ZFAND5, ZFP36, ZFP36L2, ZYX
